thiamine diphosphokinase activity (GO:0004788)
Homo sapiens, miEAA, GO Annotations indirect mature

microRNAs (14):
hsa-miR-106a-5p, hsa-miR-106b-5p, hsa-miR-17-5p, hsa-miR-20a-5p, hsa-miR-20b-5p, hsa-miR-3064-3p, hsa-miR-371a-3p, hsa-miR-4704-3p, hsa-miR-4717-3p, hsa-miR-519d-3p, hsa-miR-526b-3p, hsa-miR-548az-5p, hsa-miR-548t-5p, hsa-miR-93-5p
